# nuclear-transcribed mRNA catabolic process, no-go decay

Organism: Aspergillus nidulans FGSC A4
Source: Gene Ontology annotations
Aspect: biological process
Evidence codes: IBA biological aspect of ancestor; IEA electronic annotation

The chemical reactions and pathways resulting in the breakdown of the transcript body of a nuclear-transcribed mRNA with stalls in translation elongation.

Genes annotated directly (1):
- ANIA_04530 (putative translation factor pelota): involved in, IBA; IEA

Identifier: GO:0070966
Synonyms: no-go decay; no-go mRNA decay; nuclear-transcribed mRNA breakdown, no-go decay; nuclear-transcribed mRNA catabolism, no-go decay; nuclear-transcribed mRNA degradation, no-go decay
Parent terms: is a nuclear-transcribed mRNA catabolic process
